# RPL34-DT (RPL34 divergent transcript)

Organism: Homo sapiens
Source: LncTarD

Positively regulated targets (1):
- RGS4 (regulator of G protein signaling 4): Papillary thyroid carcinoma, ceRNA(miR-3663-3p), cell proliferation(+);cell invasion(+);apoptosis process(-); PMID 31587286

Targets reported both ways (1):
- RPL34 (ribosomal protein L34): Cervical cancer, apoptosis process(+);cell migration(-);cell invasion(-);cell proliferation(-); Esophageal cancer, cell proliferation(+);cell migration(+);cell invasion(+); PMID 33675124, 31574377
